PMC5796038 F3
Homo sapiens, Enrichr library PFOCR Pathways 2023

Study: PMC5796038
Set type: genes read from a pathway figure of a published paper
Resource: https://pfocr.wikipathways.org/

Genes (17):
- CMKLR2 (chemerin chemokine-like receptor 2)
- GPR119 (G protein-coupled receptor 119)
- FGB (fibrinogen beta chain)
- SERPINA3K
- PLA2G7 (phospholipase A2 group VII)
- SERPINA3C
- ANXA13 (annexin A13)
- HPX (hemopexin)
- ZFP64 (ZFP64 zinc finger protein)
- SERPINA3N
- NKAP (NFKB activating protein)
- SERPINA3 (serpin family A member 3)
- SERPINA3M
- TNF (tumor necrosis factor)
- A4GALT (alpha 1,4-galactosyltransferase (P1PK blood group))
- LILRA4 (leukocyte immunoglobulin like receptor A4)
- RSPO3 (R-spondin 3)
